hsa-miR-484 (part 1 of 2)
Homo sapiens, DIANA-TarBase v9

Targets supported by CLASH (42):
- AEBP2 (AE binding protein 2)
- AP1B1 (adaptor related protein complex 1 subunit beta 1)
- DHX40 (DEAH-box helicase 40)
- DSTN (destrin, actin depolymerizing factor)
- EIF4A1 (eukaryotic translation initiation factor 4A1)
- FAU (FAU ubiquitin like and ribosomal protein S30 fusion)
- GLTP (glycolipid transfer protein)
- GRIPAP1 (GRIP1 associated protein 1)
- HNRNPA3 (heterogeneous nuclear ribonucleoprotein A3)
- JMJD6 (jumonji domain containing 6, arginine demethylase and lysine hydroxylase)
- LONRF2 (LON peptidase N-terminal domain and ring finger 2)
- MAN2A2 (mannosidase alpha class 2A member 2)
- MATCAP2 (microtubule associated tyrosine carboxypeptidase 2)
- MDH2 (malate dehydrogenase 2)
- MLH3 (mutL homolog 3)
- MRPS24 (mitochondrial ribosomal protein S24)
- MT-ND6 (mitochondrially encoded NADH dehydrogenase 6)
- NLE1 (notchless homolog 1)
- OCRL (OCRL inositol polyphosphate-5-phosphatase)
- PGD (phosphogluconate dehydrogenase)
- PLOD1 (procollagen-lysine,2-oxoglutarate 5-dioxygenase 1)
- POLR3H (RNA polymerase III subunit H)
- PSMG1 (proteasome assembly chaperone 1)
- PTRH2 (peptidyl-tRNA hydrolase 2)
- RIMOC1 (RAB7A interacting MON1-CCZ1 complex subunit 1)
- RPL5 (ribosomal protein L5)
- RPLP0 (ribosomal protein lateral stalk subunit P0)
- RPS9 (ribosomal protein S9)
- RTN3 (reticulon 3)
- SEC16A (SEC16 homolog A, endoplasmic reticulum export factor)
- SLC38A1 (solute carrier family 38 member 1)
- SURF2 (surfeit 2)
- TBX1 (T-box transcription factor 1)
- TCHP (trichoplein keratin filament binding)
- TKT (transketolase)
- TMF1 (TATA element modulatory factor 1)
- UQCRQ (ubiquinol-cytochrome c reductase complex III subunit VII)
- URGCP (upregulator of cell proliferation)
- UTP14C (UTP14C small subunit processome component)
- ZFYVE21 (zinc finger FYVE-type containing 21)
- ZNF322 (zinc finger protein 322)
- ZSCAN25 (zinc finger and SCAN domain containing 25)

Targets supported by CLASH, Chimeric fragments, HITS-CLIP, PAR-CLIP, qCLASH (1):
PRPS1

Targets supported by CLASH, HITS-CLIP (3):
CBR1 TOP1 ZZEF1

Targets supported by CLASH, HITS-CLIP, PAR-CLIP (13):
PHF23, KMT2C, HSP90B1, HSP90AB1, GIT1, MGAT4B, CRTAP, WAC, BRD4, HSP90AA1, MYO5A, DLG5, XRCC6

Targets supported by CLASH, HITS-CLIP, PAR-CLIP, qCLASH (3):
HYOU1, ATP1A1, BAG6

Targets supported by CLASH, PAR-CLIP (27):
TCF19 LIN28B EIF4G2 MICOS10 REXO1 MDM2 TMEM184B AP3D1 HIC2 KPNB1 RBM42 YWHAZ ILF2 RPLP2 MT-CO3 EZH2 XPO7 CMPK1 SCAP POLR2A SETD7 PDE12 PA2G4 PRPF8 TSPAN3
RBMS2 ANAPC7

Targets supported by CLASH, PAR-CLIP, qCLASH (3):
- STIP1 (stress induced phosphoprotein 1)
- NPEPPS (aminopeptidase puromycin sensitive)
- GAPDH (glyceraldehyde-3-phosphate dehydrogenase)

Targets supported by CLASH, qCLASH (3):
CHCHD2 NOLC1 RNF10

Targets supported by Chimeric fragments (3):
XPO4, CAB39, UTP25

Targets supported by Chimeric fragments, HITS-CLIP (1):
- FAM171B (family with sequence similarity 171 member B)

Targets supported by Chimeric fragments, PAR-CLIP (1):
CDK6

Targets supported by Chimeric fragments, qCLASH (1):
- PGRMC1 (progesterone receptor membrane component 1)

Targets supported by HITS-CLIP (639):
AACS, AAK1, AARS2, AARSD1, ABCA3, ABL2, AC005726.1, ACLY, ACO2, ACOT9, ACTN2, ADAT1, ADIPOR1, ADPRHL1, AFF1, AFG3L2, AFTPH, AGGF1, AGL, AHCY, AKAP13, ALDH1B1, ALDH1L1, ALDOA, AMPD2,
AMPH, ANKZF1, ANO4, ANOS1, APBB1, APLN, APLNR, APMAP, APPL1, APRT, AR, ARF6, ARFGAP1, ARFGEF2, ARFGEF3, ARHGAP11A, ARHGAP32, ARHGAP35, ARHGAP44, ARHGAP5, ARHGEF25, ARL2-SNX15, ARMCX6, ASAP2, ASH2L,
ATF7IP, ATP1A2, ATP5MG, ATP6AP1, ATP6V0A1, ATP6V1A, ATP6V1C1, ATP6V1D, ATP8A1, ATP8A2, ATP9B, ATRX, ATXN1L, AXIN1, B3GALT2, B3GNT9, B4GALT7, BACH2, BAIAP3, BBS1, BCAR1, BICC1, BLMH, BRCC3, BROX,
BRWD3, BSN, C11orf96, C21orf91, C2CD4C, C3, C5orf15, CACNG8, CADPS, CALN1, CASP7, CCDC136, CCDC149, CCDC88A, CCND2, CCNK, CCT4, CDC23, CDH11, CDKL5, CENPB, CENPF, CEP126, CEP170, CEP350,
CERS6, CHD9, CHID1, CHL1, CISD1, CIZ1, CLCN5, CLCN7, CLTB, CNBP, CNDP1, CNTROB, COG8, COL12A1, COL1A2, COL4A5, COMMD3-BMI1, COPS7A, CPD, CPNE8, CREM, CRYBG1, CSGALNACT2, CSPG4, CSRP3,
CTNNBL1, CTTNBP2, CUX2, CYFIP2, CYP1B1, CYP4V2, DACT1, DCAF5, DCLK1, DCLRE1B, DCN, DCTN1, DENND4C, DENND5B, DHX57, DIAPH2, DICER1, DLG2, DLGAP4, DLX2, DMAP1, DMXL2, DNAJA4, DOCK1, DOCK10,
DPM3, DPP8, DPYSL3, DSTYK, DTNA, DYNC1I2, EDEM1, EEA1, EEF2K, EFEMP2, EFTUD2, EHHADH, EID2, EIF1, EIF1AY, EIF4G3, ELF2, ELP2, EMILIN1, EMILIN2, EMX1, ENDOV, ENSG00000255330, ENSG00000255339, ENSG00000256349,
ENSG00000259900, ENSG00000260342, ENSG00000260371, ENSG00000269711, ENSG00000283149, ENSG00000284820, ENSG00000284946, ENSG00000285000, ENSG00000285238, ENSG00000285542, ENSG00000287908, ENSG00000288721, ENSG00000289690, ENSG00000290316, ENSG00000290318, ENTPD6, EPS15, EVL, EXOC3, FAM117B, FAM120B, FAM184A, FAM193B, FAM222A, FAM222B,
FAM91A1, FAR1, FBH1, FBXL4, FBXO21, FBXW5, FBXW8, FEZ1, FLRT2, FMN1, FMNL1, FNDC3A, FREM2, FRS2, FSTL3, FTO, FZD4, GABRB2, GADD45GIP1, GATAD2B, GIGYF2, GKAP1, GLI3, GNE, GNL1,
GNL2, GOLGA2, GOLGA3, GORASP2, GPATCH8, GPD2, GPR12, GPR26, GPR6, GPRASP1, GRIA2, GRIA3, GRIN2A, GRM1, GSK3B, GSN, H1-1, HDAC11, HEATR5B, HECW2, HELZ, HES5, HGH1, HIVEP3, HNRNPR,
HNRNPUL2-BSCL2, HSD3B7, HSPA12A, ICA1, IDH2, IER5L, IFNAR2-IL10RB, IFT20, IFT54, IGFBP4, IMP4, INPP5F, INSIG2, IREB2, ITGA5, ITM2B, ITPK1, ITPR1, ITPRIP, JAG1, JARID2, KANSL3, KCNJ2, KCNQ2, KDM5A,
KDM6A, KIAA0232, KIAA0513, KIAA1549, KIF22, KIF23, KIF3A, KIF5A, KLHL2, KLHL9, KPNA5, KRT8, LATS1, LGR5, LIFR, LIMK2, LMTK1, LMX1B, LOC128071544, LOC128071547, LONRF1, LPP, LRFN4, LRFN5, LRIG2,
LRP1, LRRC49, LRRC8A, LRRC8B, LRRTM4, LYSMD1, LYST, MACF1, MAD2L1BP, MADD, MAG, MAGI1, MAGI3, MAP1A, MAP3K3, MAPK8IP2, MARF1, MARK1, MARS1, MB21D2, MEA1, MESD, MET, MGRN1, MIEF2,
MLLT10, MMP16, MOCS3, MON2, MORC2, MRPL3, MTCL3, MTMR10, MTRES1, MTSS1, MYB, MYBPC3, MYCN, MYH10, MYO10, MYO1D, NAA38, NAF1, NBN, NBPF20, NCAM1, NDUFB8, NEDD9, NELFB, NES,
NF1, NHEJ1, NIFK, NIPSNAP2, NMNAT3, NOMO3, NOS1, NPC1, NPC2, NPRL3, NPTX1, NRCAM, NRP1, NRXN1, NT5DC3, NTN1, NUCKS1, NUP93, NVL, OAZ2, OBSCN, OBSL1, OGFRL1, OLFM2, ONECUT1,
OPA1, OSMR, OTUD7A, OXCT2, OXR1, PABPC4, PADI2, PAK3, PALS2, PARN, PBX2, PCDH1, PCDHA1, PCDHA10, PCDHA11, PCDHA12, PCDHA13, PCDHA2, PCDHA3, PCDHA4, PCDHA5, PCDHA6, PCDHA7, PCDHA8, PCDHA9,
PCDHAC1, PCDHAC2, PCNA, PCNX3, PCSK2, PDE2A, PDGFRB, PDSS1, PEG10, PEG3, PER3, PEX5, PEX6, PFKL, PHF20, PHF6, PHRF1, PI4KB, PIGQ, PIH1D1, PIKFYVE, PJA2, PKIA, PLCB1, PLCD3,
PLEKHA7, PLEKHH3, PLPPR4, PLXNC1, PNMA5, PNMA8A, PNPLA3, PNPT1, PODXL2, POFUT1, POGK, POGZ, POLA1, PPFIBP2, PPIC, PPM1A, PPM1H, PPP1R12A, PPP2R2D, PPP6R3, PREX2, PRKAA1, PRKAR1A, PRKAR1B, PRKCE,
PROK2, PRRC2B, PRX, PSD2, PSD3, PTEN, PTGES3L-AARSD1, PTK2, PTPN14, PTPRD, PTPRN2, PXK, RAB18, RAB6B, RAB9A, RAI1, RALGPS2, RANBP2, RASA2, RASAL2, RBFOX3, REEP3, REEP5, REG1A, RETSAT,
RFX3, RFX5, RHOBTB3, RIF1, RILPL1, RIMS3, RLIM, RNASEH2A, RNF113A, RP2, RPL10A, RPS6KA1, RTKN, RUBCN, RUFY3, RXFP3, RXRB, S100PBP, SACM1L, SAFB2, SAMD8, SAMM50, SAP130, SCAMP5, SCD,
SCD5, SCN3A, SCYL2, SEC23A, SEC23IP, SERPINA1, SERPINB9, SESN2, SESN3, SESTD1, SEZ6, SEZ6L2, SGSM1, SH3BP5, SHANK3, SHROOM3, SIAE, SIK3, SLC1A1, SLC20A1, SLC25A6, SLC35A3, SLC66A2, SLC6A15, SLC7A14,
SLC7A2, SLC7A6, SMAD2, SMPDL3B, SNX12, SNX14, SNX17, SORBS2, SORCS3, SORL1, SPRED3, SPRTN, SPRYD3, SPTBN2, SREK1, SSR3, STAT1, STAT3, STK11IP, STON2, STRN, STXBP5L, SYNE2, SYNJ2BP-COX16, SYS1-DBNDD2,
SYT5, TADA3, TAOK1, TBC1D12, TBC1D23, TBC1D4, TBC1D9, TCEAL1, TCERG1, TEF, TEK, TGFBRAP1, THRB, THSD8, TIPRL, TLN2, TMEM106B, TMEM115, TMEM121B, TMEM132D, TMEM178A, TMEM59L, TMEM63A, TMEM87B, TNIK,
TNXB, TOMM20, TOP2A, TOP2B, TP53BP1, TPI1, TRAK2, TRAPPC5, TRIM8, TSEN2, TSPOAP1, TSPYL2, TTC12, TTLL5, TTN, TUBGCP3, TUBGCP6, TXLNA, U2SURP, UAP1, UBAP1L, UBE2V2, UBLCP1, UBR2, UCHL5,
UHRF1, ULK2, UNC13A, UNC45A, UNC5C, UNK, UPF3A, USP19, USP24, USP32, USP49, USP7, VPS13B, VPS13D, VPS33B, VWF, WDFY3, WDR35, XPO1, YWHAE, ZBTB21, ZBTB48, ZC3H13, ZCRB1, ZFP91-CNTF,
ZHX2, ZIC5, ZKSCAN2, ZMYM1, ZMYM3, ZMYND8, ZNF367, ZNF396, ZNF507, ZNF583, ZNF608, ZNF641, ZW10, ZYG11B

Targets supported by HITS-CLIP, PAR-CLIP (380):
AAMP, AARS1, ACACA, ACVR1B, ADAR, ADGRB2, ADGRG1, ADRM1, AGAP1, AGPS, AGRN, AHDC1, AHNAK, AHSA1, AKAP17A, AKR1A1, ANKLE2, ANKRD52, APEX1, APH1A, APLP2, APP, ARFGEF1, ARHGAP39, ARHGEF17,
ARHGEF7, ARID1A, ARL2, ASAP1, ASH1L, ATG9A, ATP2B4, ATP9A, ATRN, ATXN7L3B, AXL, BAZ2A, BCAP31, BCAR3, BCL2L1, BICD2, BOD1L1, BRPF3, BTBD9, C11orf68, C6orf62, CALU, CANX, CAPN1, CBX3,
CCNDBP1, CCNG1, CDC42EP4, CDH1, CDK12, CEMIP2, CEP170B, CHD4, CHD7, CHD8, CHSY1, CHTF8, CKAP5, CLOCK, CLPTM1, CLSTN1, CLSTN3, CLTA, CLTC, CLUH, CMIP, CNOT8, COL1A1, CORO1C, COX16,
CRIM1, CTNNB1, CUL4A, CYFIP1, DAG1, DBNDD2, DBNL, DDR1, DDX54, DHX9, DNAJB11, DNAJC21, DNAJC30, DNMBP, DOCK5, DPY19L1, DSP, DUSP8, DYNC1H1, EIF3F, ELAVL1, EMC6, ENSG00000285827, EPN3, EPRS1,
ERC1, ESPL1, EXOSC2, EXT1, FAM120A, FANCA, FAT3, FBXL19, FBXO33, FBXW2, FIP1L1, FLII, FLNA, FLNB, FRY, FYN, FZR1, G3BP2, GAA, GANAB, GEMIN4, GLOD4, GMCL1, GMFB, GNAI2,
GNB1, GPI, GRK2, GTF2B, HCFC1, HDLBP, HECTD4, HERC2, HIF1A, HIPK1, HIVEP2, HM13, HNRNPA0, HNRNPAB, HNRNPM, HSPA4, ID2, IER5, IFFO2, IFNAR2, INPPL1, IPO8, KAT6A, KAT6B, KDM3B,
KDM4A, KDM5C, KIF1B, KIF5B, KMT2A, LARP4B, LASP1, LIG3, LMNB2, LOC112694756, LOC114841035, LONP1, MAGI2, MAP1B, MAP2K2, MAP3K11, MAP3K7, MAP4, MAPK7, MCM2, MDN1, MED13, MED13L, MEPCE, MICALL1,
MLF2, MSH6, MTA2, MTF2, MTMR3, MTMR4, MYH14, MYH9, MYOF, N4BP2L1, NAV1, NCOA4, NCOR2, NDUFA1, NDUFS1, NEO1, NFE2L1, NIPBL, NOMO1, NOP56, NSD1, NSD2, NTAQ1, NUMA1, NUP205,
NUP214, OGT, ONECUT2, ORC6, OTUD7B, PAFAH1B1, PAK1IP1, PALM, PCDH19, PCDH7, PCLO, PCNX4, PDE4B, PDPR, PELP1, PER1, PEX11B, PHC2, PI4KA, PIM3, PIP4P1, PITPNA, PKN2, PLCG1, PLEKHA6,
PLEKHG3, PLEKHH1, PLXNB2, PNMA1, POLDIP2, POLR1A, POLR2E, POMGNT1, POU2F1, PPP1R10, PPP1R13L, PPP1R18, PPP1R7, PPP2R5D, PPP6R1, PRDX3, PRKAG2, PRKDC, PRPF3, PRRC2A, PRRC2C, PRUNE2, PSMD2, PSME4, PTBP3,
PTP4A2, PTPN11, PTPN18, PTPRE, PTPRF, RAB12, RABGGTA, RAD54L2, RBBP5, RBM19, RBM26, RC3H1, RET, RHBDF2, RHOA, RING1, RNF34, RPLP1, RREB1, RRM1, RSF1, RTF1, SAMD4B, SAP30L, SARS1,
SART1, SBNO1, SCAF4, SCAMP3, SCYL1, SDC3, SEC24C, SENP6, SEPTIN11, SERPINH1, SETD1A, SETD5, SF1, SF3A1, SF3B1, SLC20A2, SLC29A2, SLC6A6, SLC7A1, SLIT2, SMAD3, SMARCA2, SMARCA4, SNRPC, SOCS7,
SPAG5, SPINDOC, SREBF1, SREBF2, SRP68, SRRM2, STAM2, STAU2, STRIP2, STT3A, STXBP1, SUN1, SUPT5H, SUPT6H, SYNE1, SYPL1, SZT2, TAOK2, TARBP2, TBL1XR1, TCEAL9, TET3, THRAP3, TJP1, TM9SF4,
TMEFF2, TMEM192, TMEM259, TNFRSF12A, TNKS, TNRC6B, TNRC6C, TOB1, TOB2, TOMM40L, TOP1MT, TPT1, TRAF4, TRAP1, TRIB1, TRIM25, TRIM3, TRIO, TRPS1, TRRAP, TSC22D2, TTYH3, UBA1, UBA2, UBAP2L,
UBE2O, UBE2Q1, UBN2, UBR4, USF3, USP11, USP54, VAT1, VCP, VEGFA, WDR44, WEE1, WTAP, YEATS2, YLPM1, YTHDF3, YWHAG, ZBTB10, ZBTB11, ZCCHC14, ZCCHC3, ZER1, ZFC3H1, ZFP91, ZFX,
ZMIZ1, ZNF106, ZNF236, ZNF462, ZNF609

Targets supported by HITS-CLIP, PAR-CLIP, qCLASH (30):
- AMD1 (adenosylmethionine decarboxylase 1)
- ARL6IP1 (ARL6 interacting reticulophagy regulator 1)
- ATP2A2 (ATPase sarcoplasmic/endoplasmic reticulum Ca2+ transporting 2)
- CAPZB (capping actin protein of muscle Z-line subunit beta)
- CREBBP (CREB binding lysine acetyltransferase)
- CRTC2 (CREB regulated transcription coactivator 2)
- DCBLD2 (discoidin, CUB and LCCL domain containing 2)
- DHX8 (DEAH-box helicase 8)
- EIF4G1 (eukaryotic translation initiation factor 4 gamma 1)
- EIF5A (eukaryotic translation initiation factor 5A)
- FOSL2 (FOS like 2, AP-1 transcription factor subunit)
- GIGYF1 (GRB10 interacting GYF protein 1)
- GTF3C1 (general transcription factor IIIC subunit 1)
- IGF1R (insulin like growth factor 1 receptor)
- ITPRID2 (ITPR interacting domain containing 2)
- JUN (Jun proto-oncogene, AP-1 transcription factor subunit)
- KPNA6 (karyopherin subunit alpha 6)
- LPGAT1 (lysophosphatidylglycerol acyltransferase 1)
- MAFG (MAF bZIP transcription factor G)
- MKNK2 (MAPK interacting serine/threonine kinase 2)
- NCAPD2 (non-SMC condensin I complex subunit D2)
- NHSL3 (NHS like 3)
- NIBAN2 (niban apoptosis regulator 2)
- OGA (O-GlcNAcase)
- PLEC (plectin)
- PNN (pinin, desmosome associated protein)
- PTBP1 (polypyrimidine tract binding protein 1)
- SUCO (SUN domain containing ossification factor)
- UCK2 (uridine-cytidine kinase 2)
- YAP1 (Yes1 associated transcriptional regulator)

Targets supported by HITS-CLIP, qCLASH (20):
DIP2B, IGSF9B, RAD23B, FSCN1, HEXIM1, MAST3, MCTP1, NUDT15, DKK3, PSMD13, SUGP1, PABPN1, JUND, MOSPD2, RAB3GAP2, TYRO3, TMX4, POLR1F, RPL8, AGO2

Targets supported by PAR-CLIP (1921):
ABCA7, ABCF1, ABHD12, ABHD14A-ACY1, ABHD2, ABHD4, ABL1, ABLIM1, ABR, ACAP2, ACOX1, ACSL3, ACTB, ACTG1, ACTN1, ACTN4, ACYP2, ADA, ADAM11, ADAM15, ADAM9, ADAMTS5, ADAMTSL4, ADCY3, ADCY6,
ADCY7, ADGRE5, ADGRG6, ADGRL1, ADGRL2, ADIPOR2, ADNP, ADPRS, AEN, AFAP1L2, AFDN, AFF3, AFF4, AFG2B, AGFG1, AGO1, AHCTF1, AHNAK2, AHRR, AIMP1, AIP, AKAP1, AKAP8L, AKNA, AKT1,
AKT1S1, AKTIP, ALDH16A1, ALDH9A1, ALG11, ALG2, ALG5, ALKBH5, ALKBH8, ALMS1, AMBRA1, AMMECR1, AMOTL1, AMOTL2, ANAPC5, ANKHD1-EIF4EBP3, ANKRD11, ANKRD31, ANKRD50, ANP32A, ANP32E, ANTXR1, ANXA11, ANXA3, ANXA7,
AP1G2, AP1M2, AP2A2, AP3S2, APEH, APEX2, APOBEC3C, ARAP1, ARCN1, ARF3, ARHGAP1, ARHGAP19, ARHGAP21, ARHGAP23, ARHGAP31, ARHGAP6, ARHGDIA, ARHGEF1, ARHGEF12, ARHGEF2, ARID3A, ARIH1, ARIH2, ARL13B, ARL3,
ARL6IP5, ARL8A, ARMC5, ARPC1A, ARPC3, ARPIN, ARRB2, ARSA, ASB1, ASB13, ASNS, ASPH, ASPNAT, ASXL2, ATAD2, ATF5, ATF7, ATG2A, ATG4D, ATMIN, ATN1, ATOX1, ATP13A1, ATP13A2, ATP5F1B,
ATP5F1C, ATP5F1D, ATP5MC1, ATP5PF, ATP6V0B, ATP6V1G1, ATP6V1H, ATXN1, ATXN2L, ATXN7L1, ATXN7L3, AZIN1, B4GALNT1, B4GALT1, B4GALT5, BABAM1, BAG3, BAHCC1, BAP1, BAZ1B, BBX, BCAS3, BCL2L11, BCL7C, BCL9,
BCL9L, BCLAF3, BCORL1, BEGAIN, BICRA, BIRC5, BIRC6, BLOC1S3, BMPR2, BPTF, BRAT1, BRD2, BRD7, BRD8, BRD9, BRF1, BSCL2, BSDC1, BTBD2, BTBD3, BTBD7, BTG1, BTG2, BUD23, C12orf57,
C16orf46, C18orf54, C1orf122, C1QBP, C2CD2L, C6orf120, C6orf47, C8orf76, CABIN1, CACNG2, CACUL1, CAD, CALM1, CALM3, CALR, CAMK1, CAMLG, CAMSAP1, CAMSAP2, CAMSAP3, CAMTA2, CAP1, CAPN15, CAPNS1, CAPRIN1
